Lymphoblastoid BTO:0000773 X126.126 HM27.GM12878
Homo sapiens, Enrichr library ProteomicsDB 2020

Set type: proteins with high abundance in a cell line or tissue by mass spectrometry
Resource: https://www.proteomicsdb.org/

Genes (636):
AAK1, AARS2, AARSD1, AATF, ABCB10, ACADS, ACAP1, ACBD3, ACOT9, ACTR10, ADAR, ADAT1, AFG3L2, AGFG1, AGTPBP1, AHDC1, AIDA, AKT1, ALDH4A1, ALDH5A1, ALDH9A1, ALG13, ALKBH5, AMPD3, ANAPC5,
AP1B1, AP1G1, AP2S1, AP3B1, AP3D1, APEH, APOBEC3F, APOBEC3G, ARFGAP3, ARHGAP17, ARHGAP39, ARHGEF7, ARID3A, ARIH1, ARMC1, ARMCX3, ASCC2, ASL, ATF1, ATG101, ATG3, ATP13A1, ATPAF2, AURKAIP1, B3GAT3,
BAG5, BARD1, BATF, BCAT2, BCKDHB, BCL2L1, BCOR, BECN1, BLOC1S1, BLVRA, BPNT1, BRD4, BYSL, C1orf174, C2orf69, C3orf22, CAD, CAMK2D, CAMKK2, CAPN11, CARM1, CASP7, CASZ1, CBFA2T2, CC2D1A,
CCNA2, CCR7, CD19, CDC23, CDC34, CDC5L, CDC73, CDK13, CDK5RAP3, CDK7, CDKAL1, CENPM, CEP43, CEP85, CHD2, CHEK1, CHML, CIAPIN1, CLIP2, CLN6, CLPTM1L, CNOT1, CNOT3, COMMD7, COPG1,
COPS2, COPS5, COPS6, COQ5, COX11, CPOX, CPSF1, CPSF7, CRELD2, CRNKL1, CRYM, CSK, CSPP1, CSTF3, CUL3, CYP1B1, CYP7B1, CYSTM1, D2HGDH, DAP3, DBR1, DBT, DCTN2, DDHD1, DDI2,
DDX23, DDX51, DDX54, DDX55, DDX60, DENND2D, DHODH, DHRS4, DHRS7B, DMAC2L, DNAJC17, DNAJC7, DNAJC9, DNMT1, DNTTIP2, DOCK8, DPM1, DR1, DRAP1, DRG2, DUS2, EIF2A, EIF2AK2, EIF2B2, EIF2B4,
EIF2B5, EIF2D, EIF3H, EIF3L, ELMO2, ELOA, EMC1, EMC7, EMG1, EPC1, EPHB6, EPS15, EPS15L1, ERLEC1, ETFDH, ETNK1, EVI5, EXOC1, EXOC2, EXOG, F10, FAAP100, FADD, FARSA, FASTKD5,
FBXO11, FBXO22, FCER1G, FGR, FNTA, FOCAD, FRG1, FSAF1, FTO, FYTTD1, GABARAPL2, GADD45GIP1, GALK2, GAS6, GATAD2B, GCA, GDE1, GEMIN6, GET4, GGA1, GHDC, GINS3, GNAS, GNB3, GOSR1,
GPCPD1, GPS1, GPX4, GRAP, GSDMD, GTF2A1, GTF2I, GTF2IRD1, GTF3C3, GTPBP1, GTPBP4, GTPBP6, GYG1, HAUS7, HDHD2, HEATR1, HERC5, HEXA, HEXIM1, HIBCH, HLA-DOA, HLA-DQA1, HLA-F, HLTF, HMBS,
HMGN5, HNF1B, HP1BP3, HSD17B8, HSPA14, HSPA4L, HTRA2, HUWE1, IBTK, ICMT, IDE, IFI35, IFIH1, IFNGR1, IGLV4-3, IK, IKZF2, IL2RG, IL3RA, IL4I1, INPP5B, INTS10, INTS7, IPCEF1, IPO4,
IPO8, IPO9, IRF8, IRGQ, ITGB8, ITIH3, ITPK1, ITPRIP, IVD, IVL, JAGN1, JCHAIN, KAT8, KCNAB2, KDM6A, KIF5A, KLHL34, KPNA4, KRI1, KRT78, KSR1, KTI12, KYAT1, KYAT3, LACTB,
LARP1, LARP6, LARP7, LATS1, LCMT1, LIMD1, LIME1, LMTK2, LOXHD1, LSM12, LSM14B, LSM6, LYPLA1, LYST, MAD2L1BP, MAGT1, MAN2B1, MANBA, MANSC1, MAP2K1, MAP3K7, MAPKAPK5, MARCHF6, MBD2, MCMBP,
MEA1, MECR, MED1, MED17, MIOS, MNAT1, MOB3A, MON1B, MPZL1, MRPL13, MRPL18, MRPL19, MRPL22, MRPL38, MRPL44, MRPL54, MRPL55, MRPL58, MRPL9, MRPS16, MRPS21, MRPS23, MRPS9, MRTO4, MSH3,
MT-CYB, MT-ND1, MT-ND2, MTFP1, MTHFD2L, MTIF2, MTOR, MX2, MYBBP1A, NAA15, NAA40, NCALD, NCAPH, NCDN, NCF1C, NCF2, NCOA5, NDE1, NDEL1, NDUFA2, NDUFA9, NDUFAF1, NDUFS1, NDUFS4, NDUFV3,
NELFB, NFKB1, NIT2, NKRF, NPLOC4, NSMCE1, NTMT1, NUBPL, NUDT18, NUF2, NUP133, NUP153, NUP155, NUP160, NUP188, NUP37, NXF1, OAS1, OAS2, OAS3, ODR4, OPA3, ORC2, ORMDL3, OXSR1,
PABPC4, PALS2, PAM16, PAPOLA, PARP12, PBK, PCDHB16, PDCD11, PDE6D, PDHX, PDK1, PDK3, PEF1, PEX14, PEX3, PFKFB4, PGAM5, PGGT1B, PGLS, PHF12, PHF21A, PIGK, PIGO, PIGU, PIK3AP1,
PIK3CD, PIK3R4, PIR, PITPNA, PITRM1, PLCH1, PLEKHF1, PLXNA2, PMM2, PNKP, PNN, PNPLA6, PNPT1, POLB, POLD4, POLDIP2, POLE4, POLI, POLR1A, POLR2B, POLR2E, POLR2G, POLR2L, POLR3C, POU2AF1,
PPAN, PPFIBP2, PPID, PPIL2, PPP1R7, PPP2R2D, PPP2R5E, PPP3CB, PQBP1, PREB, PRKAA1, PRPF31, PRPF6, PRPSAP1, PSMD10, PSMD11, PSMD13, PSMD8, PTEN, PTER, PTPN23, QARS, RAB9A, RABEPK, RABGGTA,
RABGGTB, RAD50, RALGAPB, RAP1GDS1, RASAL3, RASSF2, RB1, RBM10, RBM28, REPS1, REST, RETSAT, RFC5, RGL2, RIGI, RMND5A, RNASET2, RNF25, RNPEP, RPF1, RRBP1, RRM1, RRM2B, RTF1, RUNX3,
SCAF11, SCAMP4, SCFD2, SCPEP1, SDAD1, SDR39U1, SEC16A, SEC31A, SEC63, SELENOS, SEMA4D, SENP6, SESN2, SF3A3, SF3B3, SFXN4, SH3BP1, SH3GLB1, SH3KBP1, SHOC2, SIK2, SIPA1, SIT1, SLAMF7, SLC12A9,
SLC1A4, SLC25A4, SLC2A5, SLC30A1, SLC38A5, SLC4A1AP, SMAD4, SMC1B, SMG1, SNAPIN, SNRPA1, SNUPN, SNX11, SNX14, SNX16, SNX2, SNX27, SNX8, SORL1, SPC24, SPCS3, SRA1, SRBD1, SREBF2, SRP68,
SRR, SSBP2, SSNA1, STARD13, STAT5A, STK24, STT3A, SYNE3, TAF12, TAOK3, TARS2, TBC1D9B, TBX3, TCERG1, TCIRG1, TDRD3, TERF2IP, TEX264, THOP1, THTPA, TIMCC, TLK1, TM9SF1, TM9SF2, TMC7,
TMED3, TMEM143, TMEM160, TMEM165, TMEM201, TMEM208, TMEM214, TMEM230, TMOD2, TMUB1, TMX2, TMX4, TNFAIP2, TNFSF9, TNIP1, TNRC18, TNRC6C, TOMM5, TP53RK, TPCN1, TRAPPC1, TRAPPC2L, TRAPPC5, TRAPPC6B, TRAPPC8,
TRERF1, TRIM23, TRIT1, TRMT6, TRPC1, TSPAN10, TSPYL3, TSR1, TTC21B, TTC39C, TTC9, TUT1, TXLNG, TXNDC9, UBA5, UBAP2L, UBE2D1, UBE2L6, UBE2M, UBE2Q1, UBFD1, UBL4A, UBLCP1, UCKL1, UGGT1,
URB1, USE1, USP15, USP18, USP25, USP39, USP40, USP9X, UTP3, UXT, VBP1, VMA12, VPS25, VPS45, VRK1, VRK2, VTI1A, WARS2, WDFY4, WDR24, WDR55, WDR6, WTAP, XPO7, YIPF3,
YIPF4, YKT6, ZBTB2, ZC3H13, ZC3H18, ZC3HC1, ZFYVE26, ZNF281, ZNF318, ZNF800, ZPR1
